# cln5

Organism: Homo sapiens
Source: Harmonizome dataset GeneRIF Biological Term Annotations
Set type: biological term
Association: gene-biological term associations from literature-supported statements describing functions of genes
Measurement: association by literature curation

ceroid-lipofuscinosis, neuronal 5. This gene is one of eight which have been associated with neuronal ceroid lipofuscinoses (NCL). Also referred to as Batten disease, NCL comprises a class of autosomal recessive, neurodegenerative disorders affecting children. The genes responsible likely encode proteins involved in the degradation of post-translationally modified proteins in lysosomes. The primary defect in NCL disorders is thought to be associated with lysosomal storage function.[provided by RefSeq, Oct 2008] (NCBI Entrez Gene Database, 1203)

Genes (5):
- OCLN (occludin)
- VEGFA (vascular endothelial growth factor A)
- CLN5 (CLN5 lysosomal BMP synthase)
- TPP1 (tripeptidyl peptidase 1)
- CLN3 (CLN3 lysosomal/endosomal transmembrane protein, battenin)
